# GO0004169 dolichyl phosphate mannose protein mannosyltransferase activity

Organism: Homo sapiens
Source: miEAA, miRWalk GO mature

microRNAs (4):
hsa-miR-132-3p, hsa-miR-146b-5p, hsa-miR-18b-5p, hsa-miR-26b-5p
